Organism: Homo sapiens
Source: Enrichr library BioPlex 2017
Set type: proteins that physically interact with the named protein or belong to its complex
Resource: http://bioplex.hms.harvard.edu/

Genes (23):
C1QBP, CD70, CHCHD2P9, CHTOP, DDX50, EHD4, FIZ1, MRPL44, RBM23, RBM26, RBM27, RNF166, RRP1, RRP12, SENP3, TEX10, THRAP3, TNFRSF10B, TYK2, ZFP91, ZNF579, ZNF638, ZNF646

Gene set: TNFRSF13B
